Organism: Arabidopsis thaliana
Source: Gene Ontology annotations
Aspect: biological process
Evidence codes: IBA biological aspect of ancestor; IDA direct assay; IEA electronic annotation; IMP mutant phenotype; ISS sequence or structural similarity

Genes annotated directly (20):
- PIN1 (Auxin efflux carrier family protein): involved in, IDA PMID:35917925; IBA
- BRX (DZC (Disease resistance/zinc finger/chromosome condensation-like region) domain containing protein): acts upstream of or within negative effect, IDA PMID:29875411
- PIN8 (Auxin efflux carrier family protein): acts upstream of or within, IMP PMID:22760640 | involved in, ISS; IBA
- RGTB1 (RAB geranylgeranyl transferase beta subunit 1): acts upstream of or within, IMP PMID:34360673
- ABCB21 (P-glycoprotein 21): acts upstream of or within, IDA PMID:23147222
- PIN3 (Auxin efflux carrier family protein): acts upstream of or within, IMP PMID:22519832 | involved in, IDA PMID:35917926
- MUM4 (NAD-dependent epimerase/dehydratase family protein): involved in, IBA
- ABCB6 (P-glycoprotein 6): involved in, IMP PMID:35528937
- RHM1 (rhamnose biosynthesis 1): acts upstream of or within, IMP PMID:18567791 | involved in, IMP PMID:21502189; IBA
- ABCB19 (ATP binding cassette subfamily B19): involved in, IMP PMID:32855213; IDA PMID:38513023
- PIN6 (Auxin efflux carrier family protein): involved in, ISS
- WAT1 (Walls Are Thin 1): involved in, IMP PMID:24129639
- AT2G44830 (Protein kinase superfamily protein): acts upstream of or within, IDA PMID:29875411
- ABCB4 (ATP binding cassette subfamily B4): acts upstream of or within, IMP PMID:18156217; IDA PMID:23147222
- ABCB20 (P-glycoprotein 20): involved in, IMP PMID:35528937
- PIN4 (Auxin efflux carrier family protein): involved in, ISS
- PIN5 (Auxin efflux carrier family protein): involved in, ISS
- RHM3 (rhamnose biosynthesis 3): involved in, IBA
- ABCB1 (ATP binding cassette subfamily B1): acts upstream of or within, IDA PMID:23147222 | involved in, IDA PMID:39497419
- ABCB11 (P-glycoprotein 11): involved in, IMP PMID:35528937

Genes annotated directly: involved in, IEA (14):
ABCG37, ABCB9, ABCB7, AT2G17500, ABCB5, ABCB13, PIN7, AT1G71090, AT5G65980, ABCB12, PEN3, EIR1, AT5G01990, ABCB3

GO term: auxin export across the plasma membrane
The directed movement of auxins from inside of a cell, across the plasma membrane and into the extracellular region.
Identifier: GO:0010315
Parent terms: is a regulation of auxin mediated signaling pathway; is a auxin transport; is a export across plasma membrane
